Disease: Leber congenital amaurosis 2
Species: Homo sapiens
Database: GenCC gene-disease validity submissions
Identifier: MONDO:0008765

Genes (1):
- RPE65 (retinoid isomerohydrolase RPE65): strong (autosomal recessive, Labcorp Genetics (formerly Invitae)) PMID:9326941 PMID:9501220; definitive (autosomal recessive, G2P) PMID:9326927 PMID:9326941; definitive (autosomal recessive, Natera)
